Organism: Homo sapiens
Source: ChEA3 tissue library, osteoblast
Content: genes co-expressed with the factor in samples of this tissue

Co-expressed genes (300):
DNAJC16 TUT7 LONP2 UBE4B PPP3CA SOCS5 MAVS ASH1L NCOA2 UBR5 MAP3K4 ARFGEF1 PPP2R3A RC3H1 SLC30A7 KLF12 CEP85L TTC3 NOTCH2 VWA8 INSR KPNA6 TNKS OSMR BIVM-ERCC5
IL6ST TENM4 BICC1 VCPIP1 MLH3 DENND4C ZC3H11A PDGFRA HECTD1 ATG14 ZDHHC7 SBNO1 IRF2BP2 KLHL36 ATG2B KIAA0513 ZBTB43 ARHGAP12 DDX6 VPS13D GPATCH2 SNX30 KMT2C SPG11 CARMIL1
BNC2 EXT2 ZSCAN20 BRAF ARIH1 TXLNA FBXL4 ZKSCAN1 UBR2 TSC1 ZNF236 PSD3 KMT2E SATB2 UBE4A ARNT ABCA1 ATMIN HPS3 ZBED6 PAN3 KCTD18 RASSF9 RLIM BMP2K
KATNIP TRIM2 FBXO21 PELI2 RANBP2 ZMYM4 FBXO32 KDM5B ZBTB41 ZNF75D ANKRD17 ACOX1 TP53BP1 DMXL2 PDE4DIP CHD9 PARP4 BBS9 TENT2 STT3B PYGO1 USF3 SETX ZNF658 JAK1
ZNF148 USP34 PTPN13 KRIT1 BRD10 ZFYVE9 SUDS3 USP9X TNRC6B EIF2AK3 DYRK1A MARCHF8 IFT70A MKLN1 DSTYK ECPAS BIRC6 RYK MSL2 RUFY3 SERINC5 KDM5A TK2 USP32 WDR7
PTPRS HERC1 EPM2AIP1 AASDH KDM4C OSBPL8 TSEN15P2 HIVEP2 DNAJC13 KANSL1 KANSL1L USP24 ZNF623 DCUN1D3 DHRS3 HAPSTR1 DENND4A ANKIB1 ZNF407 KIF27 ZFX MBD5 ARB2A CSNK1A1 ZYG11B
SNX29 RASAL2 BLTP1 DSE MYO1E AASS BRWD1 DCDC2B TDRD3 MAP1A HBP1 NBR1 TOR1AIP2 CCDC144CP IL13RA1 MGA TRIM13 SNX13 TMEM248 NBAS KIRREL1 RREB1 BTBD9 LCA5 PLEKHM3
CAMK2D SLC39A9 ARRDC3 GOLM2 TPST1 FBXW7 FRS2 UGGT1 FN1 FNDC3B FAM151B SPIN1 ATP9A ZNF772 LRIG2 SLC4A7 ABCA5 TCP11L2 CBLB MARCKS PIAS2 CDH11 AKAP9 TPP2 RBMS3
HUWE1 STX17 ZNF638 ZBTB20 MLLT10 URI1 SZT2 CD109 RIMKLBP2 TULP4 CACUL1 PTEN ZXDA DYNC2H1 SLC41A2 ERLIN2 PIKFYVE SAMTOR RP11-274B21.1 POFUT3 CSNK1G1 XRN1 LMBR1 GCNT1 ZNF160
MTSS1 SNX19 ZNF292 SCYL3 LAMC1 EIF4A1P11 RNF169 PCDH18 ACOX2 CEP350 NEK6 ABCC4 DIAPH2 SEC31A DSEL C1GALT1 ZNF516 PHB1P6 INO80D PPARA ZBTB1 CHD2 DMXL1 DOCK1 HELZ
ARID4B ZNF780B MAN1A1 MON2 CDK13 CATSPERT SBF2 ADAM10 TRPM7 ZZEF1 TRAPPC8 NHS BBX NEK10 ERCC5 RP11-85D18.1 MMP24 FUT8 SAMD8 GIGYF2 ZSCAN23 FBXL20 ZFYVE1 MPDZ TSPYL1
INVS GCC2 DDHD1 RB1CC1 MCC ASB7 SPATA6 TMCC1 TNFRSF19 ZNF329 FAM114A1 CASTOR2 LAMA4 TTC34 EXOC4 BAG4 ARID1B MMP2 ZNF782 TMEM260 CHD8 ITGB8 NTNG2 GXYLT2 ACAP2

Transcription factor: SATB1 (SATB homeobox 1)
